Organism: Macaca mulatta
Source: Gene Ontology annotations
Aspect: biological process
Evidence codes: IEA electronic annotation

Genes annotated directly (2):
- TMBIM6 (transmembrane BAX inhibitor motif containing 6): involved in, IEA
- TUBA4A (tubulin alpha 4a): involved in, IEA

GO term: response to L-glutamate
Any process that results in a change in state or activity of a cell or an organism (in terms of movement, secretion, enzyme production, gene expression, etc.) as a result of an L-glutamate stimulus.
Identifier: GO:1902065
Parent terms: is a response to amino acid; is a response to nitrogen compound; is a response to oxygen-containing compound
